Organism: Homo sapiens
Source: DisGeNET, all sources
Class: Disease or Syndrome

Score 0.3 or more (1):
NPR3

Score 0.1 to 0.3 (2):
- FBN1 (fibrillin 1)
- DSP (desmoplakin)

Score below 0.1, mostly text-mined (36):
- ELN (elastin)
- AGT (angiotensinogen)
- VCAN (versican)
- FBN2 (fibrillin 2)
- LRP1 (LDL receptor related protein 1)
- AOC2 (amine oxidase copper containing 2)
- APOE (apolipoprotein E)
- COL3A1 (collagen type III alpha 1 chain)
- CTSB (cathepsin B)
- FOS (Fos proto-oncogene, AP-1 transcription factor subunit)
- FOSB (FosB proto-oncogene, AP-1 transcription factor subunit)
- IDUA (alpha-L-iduronidase)
- JUN (Jun proto-oncogene, AP-1 transcription factor subunit)
- JUNB (JunB proto-oncogene, AP-1 transcription factor subunit)
- JUND (JunD proto-oncogene, AP-1 transcription factor subunit)
- LCN2 (lipocalin 2)
- NAA10 (N-alpha-acetyltransferase 10, NatA catalytic subunit)
- SMAD3 (SMAD family member 3)
- MFAP4 (microfibril associated protein 4)
- MMP9 (matrix metallopeptidase 9)
- TNFRSF11B (TNF receptor superfamily member 11b)
- PPIA (peptidylprolyl isomerase A)
- MAPK3 (mitogen-activated protein kinase 3)
- TGFB1 (transforming growth factor beta 1)
- TGFB2 (transforming growth factor beta 2)
- TGFBR2 (transforming growth factor beta receptor 2)
- THBD (thrombomodulin)
- TIMP1 (TIMP metallopeptidase inhibitor 1)
- AOC3 (amine oxidase copper containing 3)
- APLN (apelin)
- ADAMTS1 (ADAM metallopeptidase with thrombospondin type 1 motif 1)
- ADAMTS5 (ADAM metallopeptidase with thrombospondin type 1 motif 5)
- SIRT1 (sirtuin 1)
- SMUG1 (single-strand-selective monofunctional uracil-DNA glycosylase 1)
- GCA (grancalcin)
- MIR15B (microRNA 15b)

Disease: Dilatation of aorta
UMLS: C0265004
